# positive regulation of type IV hypersensitivity (GO:0001809)

Organism: Homo sapiens
Source: miEAA, GO Annotations indirect mature

microRNAs (1):
- hsa-miR-7-5p
